Senile Dementia
Homo sapiens, Harmonizome dataset DisGeNET Gene-Disease Associations

Link: https://www.disgenet.org/browser/0/1/0/C0011268
Set type: disease
Association: gene-disease associations curated from genetic association studies
Measurement: genetic association by data aggregation from genome-wide association and other genetic association studies

Genes (21):
ACHE AHR APOE APP BCHE BPIFA2 CSF2 CSF3 ESR1 IL1A IL1B LAMC2 MSMB MTHFR NAT2 PSPH PSPN REG1A RIDA SNCA STXBP3
